Organism: Homo sapiens
Source: Probes & Drugs

Targets (6):
- ACVR1 (activin A receptor type 1): biochemical pActivity 7.62; cellular pActivity 7.62
- ACVR1B (activin A receptor type 1B): biochemical pActivity 5.38; cellular pActivity 5.38
- ACVRL1 (activin A receptor like type 1): biochemical pActivity 5.82
- BMPR1A (bone morphogenetic protein receptor type 1A): biochemical pActivity 5.55; cellular pActivity 5.55
- BMPR1B (bone morphogenetic protein receptor type 1B): biochemical pActivity 4.99; cellular pActivity 4.99
- TGFBR1 (transforming growth factor beta receptor 1): biochemical pActivity 5.05; cellular pActivity 5.05

Compound: KER-047
